Gene set: Fibrinogen Activity
Species: Homo sapiens
Database: Harmonizome dataset DisGeNET Gene-Phenotype Associations
Link: https://www.disgenet.org/browser/0/1/0/C1325327
Set type: phenotype
Association: gene-phenotype associations curated from genetic association studies
Measurement: genetic association by data aggregation from genome-wide association and other genetic association studies

Genes (22):
CD300LF, CHD9, CPS1, DCHS2, DIP2B, FARP2, FGA, FGB, FGG, HGFAC, IL1R1, IL6R, IRF1, JMJD1C, MS4A6A, NLRP3, PLEC, RAB37, SLC22A4, SLC22A5, SPPL2A, TOMM7
